Organism: Homo sapiens
Source: Harmonizome dataset DisGeNET Gene-Disease Associations
Set type: disease
Association: gene-disease associations curated from genetic association studies
Measurement: genetic association by data aggregation from genome-wide association and other genetic association studies

Genes (7):
BMP2, CDH11, IL6, SOST, SOX9, SPP1, TGFB1

Set: Heart Valve Calcification
Link: https://www.disgenet.org/browser/0/1/0/C1142152
